Organism: Homo sapiens
Source: Harmonizome dataset Pathway Commons Protein-Protein Interactions
Set type: interacting protein
Association: protein-protein associations from low-throughput or high-throughput protein-protein interaction data
Measurement: association by data aggregation

Genes (11):
- UBC (ubiquitin C)
- PKD2 (polycystin 2, transient receptor potential cation channel)
- BIRC2 (baculoviral IAP repeat containing 2)
- BID (BH3 interacting domain death agonist)
- NRF1 (nuclear respiratory factor 1)
- YWHAZ (tyrosine 3-monooxygenase/tryptophan 5-monooxygenase activation protein zeta)
- NBPF15 (NBPF member 15)
- TRAF2 (TNF receptor associated factor 2)
- SFN (stratifin)
- BIRC3 (baculoviral IAP repeat containing 3)
- AKT1 (AKT serine/threonine kinase 1)

Gene list: PACS2
phosphofurin acidic cluster sorting protein 2.  (NCBI Entrez Gene Database, 23241)
Link: http://www.ncbi.nlm.nih.gov/gene/23241
